Slc25a33
Mus musculus, miEAA, miRTarBase mature

microRNAs (2):
- mmu-miR-677-5p
- mmu-miR-1952
